Relations of Homo sapiens DYNLT4 in curated interaction databases, through Pathway Commons

DYNLT4 interacts with ABHD17B (BioGRID) [PMID 33961781]; ACVR2A (HPRD) [PMID 16982625]; BAG3 (BioGRID) [PMID 33961781]; C2CD5 (BioGRID) [PMID 33961781]; DYNC2I1 (BioGRID) [PMID 33961781]; DYNC2I2 (BioGRID) [PMID 33961781]; DYNLT1 (BioGRID) [PMID 33961781]; DYNLT2B (BioGRID) [PMID 33961781]; ENG (HPRD) [PMID 16982625]; FIS1 (BioGRID) [PMID 33961781]; GET4 (BioGRID) [PMID 33961781]; GGT7 (BioGRID) [PMID 33961781]; MDFI (IntAct/BioGRID) [PMID 32296183]; PPP1CA (IntAct/BioGRID) [PMID 21382349]; PPP1CC (IntAct/BioGRID) [PMID 21382349]; PRSS8 (BioGRID) [PMID 33961781]; TGFBR2 (HPRD) [PMID 16982625]; TGFBR3 (HPRD) [PMID 16982625]; TRO (BioGRID) [PMID 33961781].